response to prostaglandin F
Mus musculus, Gene Ontology annotations

Any process that results in a change in state or activity of a cell or an organism (in terms of movement, secretion, enzyme production, gene expression, etc.) as a result of a prostagladin F stimulus.

Identifier: GO:0034696
Synonyms: response to prostaglandin F stimulus
Parent terms: is a response to prostaglandin
Aspect: biological process
Evidence codes: IEA electronic annotation

Genes annotated directly (3):
- Yy1 (YY1 transcription factor): involved in, IEA
- Edn1 (endothelin 1): involved in, IEA
- Hmgcs2 (3-hydroxy-3-methylglutaryl-Coenzyme A synthase 2): involved in, IEA
